Organism: Homo sapiens
Source: Harmonizome
Phenotype-causing gene mutations of human phenotypes from disease knowledgebases

## abnormal retinal folds
Genes: FZD4, LRP5, NDP

## fibroma of the breast
The presence of a fibroma of the breast. (Human Phenotype Ontology, HP_0010619)
Genes: APC

## absent uvula
Lack of the uvula. (Human Phenotype Ontology, HP_0010292)
Genes: ROR2

## aplasia/hypoplasia of the distal phalanx of the 3rd finger
Genes: COL2A1

## medium chain dicarboxylic aciduria
Genes: ACADM

## absent in utero rib ossification
Lack of formation and mineralization of the ribs in utero. (Human Phenotype Ontology, HP_0006615)
Genes: BMPER

## disc-like vertebral bodies
Genes: COL2A1

## dental enamel pits
The presence of small depressions in the dental enamel. (Human Phenotype Ontology, HP_0009722)
Genes: TSC1

## hyperextensible hand joints
The ability of the joints of the hand to move beyond their normal range of motion. (Human Phenotype Ontology, HP_0005639)
Genes: SPART

## reticular retinal dystrophy
Genes: PRPH2

## parathormone-independent increased renal tubular calcium reabsorption
An increase in the reabsorption of calcium by the renal tubulus that is not associated with increased parathormone levels. (Human Phenotype Ontology, HP_0003529)
Genes: AP2S1, GNA11

## thick cerebral cortex
Genes: POMT1, RELN

## allergic rhinitis
A rhinitis that is an allergic inflammation and irritation of the nasal airways involving sneezing, runny nose, nasal congestion, itching and tearing of the eyes caused by exposure to an allergen such as pollen, dust, mold, animal dander and droppings of cockroaches or house dust mites. (Human Disease Ontology, DOID_4481)
Genes: COX4I2, PGM3, PLCG2

## slender distal phalanx of finger
Reduced diameter of the distal phalanx of finger. (Human Phenotype Ontology, HP_0012296)
Genes: KIF22

## abnormality of carnitine metabolism
An abnormality of carnitine metabolism. (Human Phenotype Ontology, HP_0010967)
Genes: ACAD8, ACADM, ACADVL, CPT2, CTNS, HMGCL

## thickening of the lateral border of the scapula
Genes: LMX1B

## joint contracture of the 5th finger
Chronic loss of joint motion in the 5th finger due to structural changes in non-bony tissue. The term camptodactyly of the 5th finger is used if the distal and/or proximal interphalangeal joints are affected. (Human Phenotype Ontology, HP_0009183)
Genes: GJA1, HOXD13, LIFR, PITX1, ZDHHC9

## anterior pituitary hypoplasia
Underdevelopment of the anterior pituitary gland. (Human Phenotype Ontology, HP_0010627)
Genes: GLI2, HESX1, LHX3, SOX2, TBX3

## severe postnatal growth retardation
Severely slow or limited growth after birth, being four standard deviations or more below age- and sex-related norms. (Human Phenotype Ontology, HP_0008850)
Genes: ERCC8, GNPTAB, LHX4, POU1F1, TBC1D20, TSHB

## weakness of the intrinsic hand muscles
Genes: FBXO38, STIM1

## csf lymphocytic pleiocytosis
An increased lymphocyte count in the cerebrospinal fluid. (Human Phenotype Ontology, HP_0200149)
Genes: RNASEH2A, RNASEH2B, TREX1

## vitreoretinal abnormalities
Genes: COL9A1, ERBB3, LRP5, TSPAN12

## loss of subcutaneous adipose tissue in limbs
Loss (disappearance) of previously present subcutaneous fat tissue in arm or leg. (Human Phenotype Ontology, HP_0003635)
Genes: LMNA, PPARG, PPP1R3A, ZMPSTE24

## motor aphasia
Impairment of expressive language and relative preservation of receptive language abilities. That is, the patient understands language (speech, writing) but cannot express it. (Human Phenotype Ontology, HP_0002427)
Genes: GJB1

## hypoplasia of the femoral head
Underdevelopment of the femoral head. (Human Phenotype Ontology, HP_0008802)
Genes: IDUA, SLC26A2

## abnormality of the humeral metaphyses
Genes: TRPV4

## severe sensorineural hearing impairment
A severe form of sensorineural hearing impairment. (Human Phenotype Ontology, HP_0008625)
Genes: GPSM2, TRIOBP

## midline skin dimples over anterior/posterior fontanelles
Genes: UBR1

## aplasia/hypoplasia involving the musculature of the upper limbs
Absence or underdevelopment of the musculature of the upper limbs. (Human Phenotype Ontology, HP_0001467)
Genes: LMX1B, RBM8A, SALL4

## irregular, rachitic-like metaphyses
Genes: TRPV4


Collection: HPO Gene-Disease Associations
